# PMC4522054 F1

Organism: Homo sapiens
Source: Enrichr library PFOCR Pathways 2023
Set type: genes read from a pathway figure of a published paper
Resource: https://pfocr.wikipathways.org/

Genes (9):
- ACE (angiotensin I converting enzyme)
- CRP (C-reactive protein)
- IGF1 (insulin like growth factor 1)
- MIF (macrophage migration inhibitory factor)
- MPO (myeloperoxidase)
- NES (nestin)
- TF (transferrin)
- TRF
- VCAM1 (vascular cell adhesion molecule 1)

Study: PMC4522054
